AGE AT SMOKING INITIATION IN CHRONIC OBSTRUCTIVE PULMONARY DISEASE
Homo sapiens, Enrichr library GWAS Catalog 2025

Set type: genes mapped to variants associated with a trait
Resource: https://www.ebi.ac.uk/gwas

Genes (10):
ANXA5 CDH23 CDYL CXCL14 GIMAP2 HSPA12A NUDT12 SLC24A3 SMIM21 ZBTB9
